methylmalonyl-CoA epimerase activity
Macaca mulatta, Gene Ontology annotations

Catalysis of the reaction: (R)-methylmalonyl-CoA = (S)-methylmalonyl-CoA.

Identifier: GO:0004493
Parent terms: is a racemase and epimerase activity
Aspect: molecular function
Evidence codes: IBA biological aspect of ancestor; IEA electronic annotation

Genes annotated directly (2):
- A0A5F7ZST7: enables, IBA; IEA
- MCEE (methylmalonyl-CoA epimerase): enables, IEA; IBA
